GO term: retrograde dendritic transport
Species: Rattus norvegicus
Database: Gene Ontology annotations
Description: The directed movement of organelles or molecules along microtubules in a dendrite from the postsynapse towards the cell body.
Identifier: GO:0098934
Parent terms: is a dendritic transport
Aspect: biological process
Evidence codes: ISO sequence orthology

Genes annotated directly (1):
- Kif21b (kinesin family member 21B): involved in, ISO
